# HMG CoA lyase deficiency

Organism: Homo sapiens
Source: Enrichr library Rare Diseases AutoRIF ARCHS4 Predictions
Set type: genes associated with a disease
Resource: https://amp.pharm.mssm.edu/geneshot/

Genes (200):
AADAC ABCB11 ABCB4 ABCG8 ABTB2 ACOD1 ACOT12 ACSM2A ACSM2B ACSM5 ADH1A ADH4 ADH6 ADORA2A AFM AGXT AGXT2 AKR1C4 ALDH4A1 AMBP AMPD3 ANG ANGPTL3 APCS APOA5
APOC1 APOC2 APOC3 APOC4 APOC4-APOC2 APOE AQP4 ARG1 ARHGEF11 BAAT BHMT BHMT2 C3P1 C4BPA C6 C8A C8B CCL3 CCL3L1 CCL3L3 CCR5 CCRL2 CD274 CD40 CFB
CFHR1 CFHR2 CFHR5 CPB2 CPN2 CXCL3 CXCL8 CYP2A6 CYP2C18 CYP2C8 CYP2C9 CYP2D6 CYP2E1 CYP2J2 CYP4A11 CYP4A22 CYP4F2 CYP8B1 DAO DENND5A DHX58 DOCK4 DPYS EHD1 EHHADH
ETNPPL F13B F9 FCAMR FETUB FFAR3 FLVCR2 FMO3 GATM GBP7 GDF2 GJB1 GLYAT GLYATL1 GPR132 GPR84 GPRC5B GPT GYS2 HABP2 HAO1 HAO2 HP HPD HPN
HPR HPX HRG HSD17B6 ICAM1 IER3 IFIH1 IL10 IL1B IL1RN IL27 IL6 INHBC INSIG1 IRAK2 ITIH1 ITIH4 KCNJ10 KLKB1 KMO KNG1 KYNU LACTB LILRB4 MAOB
MASP2 MAT1A MBL2 MMP19 MSC MTND4P20 NAT2 NEURL3 NFKB1 NFKB2 NINJ1 NIPAL4 NR1I2 OASL ORM2 OSGIN1 PAH PCK2 PFKFB3 PI4K2B PIPOX PLA2G12B PLAUR PLG PLGLB2
PON1 PROC PTGS2 RASL11A RDH16 RGL1 RGN RNF19B RP4-608O15.3 SAA4 SDS SERPINA4 SERPINB2 SERPINC1 SLAMF1 SLAMF7 SLC10A1 SLC22A1 SLC22A7 SLC25A18 SLC28A1 SLC2A2 SLC2A6 SLC38A3 SLCO1B1
SOCS1 SOCS3 SPHK1 SPSB1 SRC TAT TDO2 TJP2 TMEM176A TMPRSS6 TNFAIP2 TNFSF9 TNIP1 TNIP3 TRAF1 UGT1A4 UGT1A9 UGT2B15 UGT2B4 UGT2B7 UROC1 USP12 VTN XXBAC-BPG116M5.17 ZC3H12A
